pyridoxamine 5'-phosphate oxidase deficiency
Saccharomyces cerevisiae S288C, Alliance of Genome Resources disease annotations

A vitamin metabolic disorder characterized by vitamin B6 deficienc resulting in neonatal-onset of severe seizures that can be controlled with pyridoxal 5'-phosphate treatment that has material basis in homozygous or compound heterozygous mutation in PNPO on 17q21.32.

Identifier: DOID:0111329
Synonyms: PNPOD; PNPO deficiency; PNPO-Related Neonatal Epileptic Encephalopathy; Pyridoxal 5'-Phosphate-Dependent Epilepsy; pyridoxal phosphate-dependent seizures; pyridoxal phosphate-responsive seizures
Parent terms: is a vitamin metabolic disorder; is a epilepsy; is a Brain Hypoxia-Ischemia; is a Metabolic Brain Diseases
Evidence codes: IEA electronic annotation

Associated genes (1):
- PDX3 (pyridoxamine-phosphate oxidase PDX3): implicated via orthology, IEA based on PNPO (Hsa), sgll (Dme)
